MAP4K4 (mitogen-activated protein kinase kinase kinase kinase 4)
Homo sapiens, KEA3, GTEx.coexp library

Content: genes co-expressed with the kinase across GTEx samples

Co-expressed genes (300):
ABCA2, ABCG2, ACBD5, ADARB2, ADORA1, AGAP1, AGPAT4, AIF1L, AMER2, ANKIB1, ANKRD40, ANKS1B, ANLN, ANO4, APLP1, ARHGAP22, ASB1, ASPA, ASPHD1, ATG4C, B3GAT1, B3GAT2, BAALC, BCAN, BCAS1,
BDNF-AS, C10orf90, C12orf76, C18orf32, C1orf122, C22orf46P, CARNS1, CCDC88A, CCP110, CDH20, CDK19, CDK2AP1, CENPB, CERCAM, CHADL, CLDND1, CLIP2, CMTM5, CNDP1, CNP, CNTN2, CNTNAP4, COBL, COLGALT2, CPB2-AS1,
CRIPT, CSAG1, CTNNA3, CTNND2, DAAM2, DBNDD2, DENND5A, DIPK1C, DLL3, DOHH, DSCAM, DSCAML1, DTNA, DYNC1LI2, ENHO, ENOPH1, ENPP2, ERBIN, ERMN, EVI2A, FAHD2CP, FAM107A, FAM149B1, FAM171A1, FAM181B,
FAM219A, FBXW11, FEZ1, FGF1, FMNL2, FOXO4, FRMD5, GAB2, GAREM2, GCSH, GDF1, GDF11, GET1, GFAP, GMFB, GNA12, GOLGA7, GPM6B, GPR37, GPR62, GPR85, GPRC5B, GRM3, HAPLN2, HDAC11,
HDAC2-AS2, HDDC2, HDHD2, HEPACAM, HHIP, HIPK2, HMX1, IGIP, ITPK1, KCNJ10, KCNK10, KIAA0930, KIF1C, KIF5B, KIF6, KLHL2, KLHL32, KLHL5, LACC1, LAMP2, LANCL1, LGI3, LHFPL3, LHPP, LINC00237,
LINC00320, LINC00486, LINC00609, LINC00639, LINC01102, LINC01285, LINC01299, LINC01546, LINC01608, LINC01630, LINC01792, LINC01877, LINC03122, LIX1, LLGL1, LMCD1-AS1, LOH12CR2, LPAR1, LURAP1L-AS1, LUZP2, MAG, MAP4, MAP7, MARCKSL1, MBP,
MDGA2, MEGF10, METRN, MID1IP1, MIR9-1HG, MMD2, MOBP, MOG, MT3, MTCL3, MTMR10, MTSS2, MTURN, MVB12B, MYH15, NACC2, NICOL1, NIFK-AS1, NIPA1, NIPAL3, NKAIN2, NKX2-2, NKX6-2, NLGN3, NORAD,
NPAS3, NSL1, NTM-AS1, NUDT3, OBI1-AS1, OLIG1, OLIG2, OMG, OPALIN, OSBPL1A, PAAF1, PACC1, PACS2, PAIP2B, PANTR1, PAQR4, PAQR6, PAQR8, PCDH9, PCYT1B, PDE6B, PEA15, PEX5L, PHACTR3, PHLPP1,
PHYHIPL, PIP4K2A, PKP4, PLAAT3, PLEKHB1, PLP1, PLPPR1, PMP2, POGK, POLR2F, POU3F2, POU3F3, PPP2CB, PRR18, PRRG1, PRTFDC1, PSAT1, PSG8-AS1, PSRC1, PTP4A2, PTPN11, PTPRZ1, PXK, QDPR, QKI,
QTMAN, RAB11FIP4, RAB5A, RABEP1, RAP1GDS1, RAP2A, RASSF2, RFTN2, RNF141, RNF220, ROM1, S100B, SAP18, SCD5, SEC14L5, SEC62, SEPTIN4, SEPTIN7, SEPTIN8, SERINC1, SH3GL3, SHTN1, SIRT2, SLAIN1, SLC24A2,
SLC44A1, SLC48A1, SLC5A11, SLCO1A2, SMOX, SOX8, SPAG9, SPOCK3, SRP14-DT, STMN4, SYNJ2, TBC1D12, TBCB, TCFL5, TMEFF1, TMEFF2, TMEM144, TMEM151A, TMEM229A, TMEM235, TMEM278, TMTC4, TNR, TP53INP2, TRAK2,
TRIM2, TRIM41, TSC22D4, TSR2, TTYH1, TTYH2, TULP4, TYMSOS, UGT8, USP46, VXN, WASF3, WDFY3, WDFY3-AS2, WNK1, YWHAE, ZBED11, ZCCHC17, ZCCHC24, ZCRB1, ZEB2, ZFYVE16, ZNF536, ZNF664, ZSWIM9
